Organism: Danio rerio
Source: Gene Ontology annotations
Aspect: molecular function
Evidence codes: IBA biological aspect of ancestor

Genes annotated directly (1):
- drap1 (DR1 associated protein 1): enables, IBA

Further genes annotated to more specific terms (3):
- taf1b (TATA box binding protein (Tbp)-associated factor, RNA polymerase I, B)
- taf1c (TATA-box binding protein associated factor, RNA polymerase I subunit C)
- ubtf (upstream binding transcription factor)

GO term: core promoter sequence-specific DNA binding
Binding to a sequence of DNA that is part of a core promoter region. The core promoter is composed of the transcription start site and binding sites for the RNA polymerase and the basal transcription machinery. The transcribed region might be described as a gene, cistron, or operon.
Identifier: GO:0001046
Parent terms: is a transcription cis-regulatory region binding
Child terms with annotated genes: RNA polymerase I core promoter sequence-specific DNA binding (3)
